hsa-miR-548al
Homo sapiens, Harmonizome dataset TargetScan Predicted Conserved microRNA Targets

Link: http://www.targetscan.org/cgi-bin/targetscan/vert_70/targetscan.cgi?mirg=hsa-miR-548al
Set type: microRNA
Association: target gene-microRNA associations predicted using conserved miRNA seed sequences
Measurement: association by computational motif search

Genes (10):
EIF4G2, FOXF1, EFNB2, TRAM2, RPGRIP1L, CNBP, BDNF, SATB1, TNPO1, SRSF1
